Organism: Sus scrofa
Source: Gene Ontology annotations
Aspect: molecular function
Evidence codes: IBA biological aspect of ancestor; IDA direct assay; IEA electronic annotation; IMP mutant phenotype; ISS sequence or structural similarity

Genes annotated directly (10):
- ADM (adrenomedullin): enables, IDA PMID:34789875; IEA; IBA
- BGLAP (bone gamma-carboxyglutamate protein): enables, ISS
- FBN1 (fibrillin 1): enables, IEA; ISS; IBA
- GHRL (ghrelin and obestatin prepropeptide): enables, IEA; ISS
- IAPP (islet amyloid polypeptide): enables, IEA; ISS
- INS (insulin): enables, IDA PMID:7782332; IMP PMID:8069456; IEA; IBA
- POMC (proopiomelanocortin): enables, IMP PMID:15201064; IEA; IBA
- PTH: enables, IEA; ISS; IBA
- SCT (secretin): enables, IEA; ISS
- VIP (vasoactive intestinal peptide): enables, IDA PMID:9603988; IEA

Genes annotated directly: enables, IEA (48):
ADCYAP1, AGT, APLN, BMP10, CALCA, CALCB, CCK, CCN3, CGA, CHLSN, CORT, CRH, CRSP-2, CRSP3, F1S983, GAL, GALP, GHRH, GIP, GNRH1, GNRH2, GPHA2, IGF1, IGF2, INHBA,
INHBC, INHBE, INSL3, INSL6, KNG1, LEP, LOC396563, MLN, NPY, PPY, PRLH, PTHLH, PYY, RETNLB, RLN2, RLN3, SST, STC1, STC2, THPO, TTR, UCN, UCN2

Genes annotated directly: enables, IEA; IBA (16):
EPO FSHB GAST GCG GH1 GPHB5 LHB LOC100518801 LOC100626378 LOC110255184 NPPA NPPB NPPC PRL RETN TSHB

Genes annotated directly: enables, IBA; IEA (8):
ADIPOQ, ADM2, C1QTNF12, EDN1, EDN2, ERFE, HAMP, LOC100522569

Genes annotated directly: enables, IBA (8):
EDN3, METRN, LOC100624628, FBN2, ADM5, FBN3, METRNL, LOC100520832

Further genes annotated to more specific terms (15):
AGRP, ASIP, AVP, CARTPT, GRP, HCRT, NMB, NPFF, NTS, OXT, PMCH, QRFP, SPX, TRH, VGF

GO term: hormone activity
The action characteristic of a hormone, any substance formed in very small amounts in one specialized organ or group of cells and carried (sometimes in the bloodstream) to another organ or group of cells in the same organism, upon which it has a specific regulatory action. The term was originally applied to agents with a stimulatory physiological action in vertebrate animals (as opposed to a chalone, which has a depressant action). Usage is now extended to regulatory compounds in lower animals and plants, and to synthetic substances having comparable effects; all bind receptors and trigger some biological process.
Identifier: GO:0005179
Parent terms: is a receptor ligand activity
Child terms with annotated genes: gonadotropin hormone-releasing hormone activity (2); neuropeptide hormone activity (25); thyrotropin-releasing hormone activity (1); pituitary adenylate cyclase activating polypeptide activity (1); growth hormone-releasing hormone activity (1); follicle-stimulating hormone activity (2); corticotropin-releasing hormone activity (2); melanin-concentrating hormone activity (1); digestive hormone activity (1)
